# ANKMY1

Organism: Homo sapiens
Source: miEAA, miRTarBase mature

microRNAs (58):
- hsa-miR-1251-3p
- hsa-miR-15a-5p
- hsa-miR-15b-5p
- hsa-miR-16-5p
- hsa-miR-1827
- hsa-miR-1910-3p
- hsa-miR-195-5p
- hsa-miR-2277-3p
- hsa-miR-2467-3p
- hsa-miR-3116
- hsa-miR-3183
- hsa-miR-3194-5p
- hsa-miR-3612
- hsa-miR-3667-3p
- hsa-miR-3667-5p
- hsa-miR-3690
- hsa-miR-377-5p
- hsa-miR-424-5p
- hsa-miR-4254
- hsa-miR-4257
- hsa-miR-4290
- hsa-miR-4292
- hsa-miR-4308
- hsa-miR-449b-3p
- hsa-miR-455-3p
- hsa-miR-4645-5p
- hsa-miR-4667-3p
- hsa-miR-4673
- hsa-miR-4691-3p
- hsa-miR-4695-5p
- hsa-miR-4723-3p
- hsa-miR-4725-5p
- hsa-miR-497-5p
- hsa-miR-514a-3p
- hsa-miR-514b-3p
- hsa-miR-545-3p
- hsa-miR-6072
- hsa-miR-6086
- hsa-miR-6499-3p
- hsa-miR-650
- hsa-miR-6511a-5p
- hsa-miR-6516-5p
- hsa-miR-665
- hsa-miR-6729-3p
- hsa-miR-6734-3p
- hsa-miR-6758-3p
- hsa-miR-6769b-3p
- hsa-miR-6771-3p
- hsa-miR-6780a-3p
- hsa-miR-6791-5p
- hsa-miR-6807-5p
- hsa-miR-6838-5p
- hsa-miR-6840-3p
- hsa-miR-6849-3p
- hsa-miR-6858-3p
- hsa-miR-6870-3p
- hsa-miR-6881-3p
- hsa-miR-7111-3p
